Organism: Homo sapiens
Source: Harmonizome dataset CCLE Cell Line Gene Expression Profiles
Set type: cell line
Association: gene-cell line associations by differential expression of gene across cell lines
Measurement: gene expression by microarray

High expression (134):
- HTN3 (histatin 3)
- RIPPLY1 (ripply transcriptional repressor 1)
- VGLL4 (vestigial like family member 4)
- RSF1 (remodeling and spacing factor 1)
- VCAM1 (vascular cell adhesion molecule 1)
- AAMDC (adipogenesis associated Mth938 domain containing)
- PLA2G7 (phospholipase A2 group VII)
- CSN2 (casein beta)
- CST5 (cystatin D)
- USP35 (ubiquitin specific peptidase 35)
- NARS2 (asparaginyl-tRNA synthetase 2, mitochondrial)
- INTS4 (integrator complex subunit 4)
- NECAB1 (N-terminal EF-hand calcium binding protein 1)
- KCTD21 (potassium channel tetramerization domain containing 21)
- HTN1 (histatin 1)
- TENM4 (teneurin transmembrane protein 4)
- NUDT9 (nudix hydrolase 9)
- CLDN10 (claudin 10)
- CLNS1A (chloride nucleotide-sensitive channel 1A)
- DPY19L4 (dpy-19 like 4)
- ALG8 (ALG8 alpha-1,3-glucosyltransferase)
- NKAIN3 (sodium/potassium transporting ATPase interacting 3)
- NRG3 (neuregulin 3)
- NDUFC2 (NADH:ubiquinone oxidoreductase subunit C2)
- SHISA2 (shisa family member 2)
- STATH (statherin)
- PLEKHH2 (pleckstrin homology, MyTH4 and FERM domain containing H2)
- BPNT2 (3'(2'), 5'-bisphosphate nucleotidase 2)
- LOC100133039
- DNAAF11 (dynein axonemal assembly factor 11)
- STK3 (serine/threonine kinase 3)
- CST2 (cystatin SA)
- LAPTM4B (lysosomal protein transmembrane 4 beta)
- PAPLN (papilin, proteoglycan like sulfated glycoprotein)
- PGM2L1 (phosphoglucomutase 2 like 1)
- SMR3B (submaxillary gland androgen regulated protein 3B)
- PAQR5 (progestin and adipoQ receptor family member 5)
- RB1CC1 (RB1 inducible coiled-coil 1)
- EFR3A (EFR3 homolog A)
- RYR3 (ryanodine receptor 3)
- YIPF3 (Yip1 domain family member 3)
- SLCO6A1 (solute carrier organic anion transporter family member 6A1)
- ARAP3 (ArfGAP with RhoGAP domain, ankyrin repeat and PH domain 3)
- NLRP10 (NLR family pyrin domain containing 10)
- EFCAB13 (EF-hand calcium binding domain 13)
- IL23A (interleukin 23 subunit alpha)
- SAT1 (spermidine/spermine N1-acetyltransferase 1)
- MMP7 (matrix metallopeptidase 7)
- CYP27C1 (cytochrome P450 family 27 subfamily C member 1)
- KRT23 (keratin 23)
- SMYD2 (SET and MYND domain containing 2)
- RTKN2 (rhotekin 2)
- CLDN16 (claudin 16)
- RGS5 (regulator of G protein signaling 5)
- ABCB4 (ATP binding cassette subfamily B member 4)
- MXRA5 (matrix remodeling associated 5)
- NT5DC4 (5'-nucleotidase domain containing 4)
- CLSTN2 (calsyntenin 2)
- TMEM68 (transmembrane protein 68)
- CPD (carboxypeptidase D)
- SLC35B2 (solute carrier family 35 member B2)
- EFNA5 (ephrin A5)
- SNX9 (sorting nexin 9)
- TMEM50A (transmembrane protein 50A)
- UBE2V2 (ubiquitin conjugating enzyme E2 V2)
- YWHAZ (tyrosine 3-monooxygenase/tryptophan 5-monooxygenase activation protein zeta)
- MRPS10 (mitochondrial ribosomal protein S10)
- ACSM5 (acyl-CoA synthetase medium chain family member 5)
- INSIG2 (insulin induced gene 2)
- COL6A5 (collagen type VI alpha 5 chain)
- UBR2 (ubiquitin protein ligase E3 component n-recognin 2)
- SVIL (supervillin)
- PEX39 (peroxisomal biogenesis factor 39)
- WFDC2 (WAP four-disulfide core domain 2)
- CNPY3 (canopy FGF signaling regulator 3)
- NFKBIE (NFKB inhibitor epsilon)
- ADGRF1 (adhesion G protein-coupled receptor F1)
- SERPINA1 (serpin family A member 1)
- NKAIN4 (sodium/potassium transporting ATPase interacting 4)
- CYP1B1-AS1 (CYP1B1 antisense RNA 1)
- CLDN6 (claudin 6)
- KCNK3 (potassium two pore domain channel subfamily K member 3)
- CWH43 (cell wall biogenesis 43 C-terminal homolog)
- FPR1 (formyl peptide receptor 1)
- ITGAV (integrin subunit alpha V)
- CLDN4 (claudin 4)
- HSP90AB1 (heat shock protein 90 alpha family class B member 1)
- YTHDF3 (YTH N6-methyladenosine RNA binding protein F3)
- DDIT4L (DNA damage inducible transcript 4 like)
- APP (amyloid beta precursor protein)
- MILR1 (mast cell immunoglobulin like receptor 1)
- SLC5A3 (solute carrier family 5 member 3)
- DRC10 (dynein regulatory complex subunit 10)
- OLFML2B (olfactomedin like 2B)
- AFAP1L1 (actin filament associated protein 1 like 1)
- ADGRF4 (adhesion G protein-coupled receptor F4)
- ZNF365 (zinc finger protein 365)
- TNFRSF21 (TNF receptor superfamily member 21)
- MYEOV (myeloma overexpressed)
- PHF20L1 (PHD finger protein 20 like 1)
- CTSV (cathepsin V)
- CFI (complement factor I)
- GPRC5C (G protein-coupled receptor class C group 5 member C)
- MAL (mal, T cell differentiation protein (MAL blood group))
- BFSP1 (beaded filament structural protein 1)
- PCMTD1 (protein-L-isoaspartate (D-aspartate) O-methyltransferase domain containing 1)
- DYNC2LI1 (dynein cytoplasmic 2 light intermediate chain 1)
- TMEM130 (transmembrane protein 130)
- ADAMTS9 (ADAM metallopeptidase with thrombospondin type 1 motif 9)
- RSPH14 (radial spoke head 14 homolog)
- PTBP2 (polypyrimidine tract binding protein 2)
- ENPP4 (ectonucleotide pyrophosphatase/phosphodiesterase 4)
- VIRMA (vir like m6A methyltransferase associated)
- SH3TC2 (SH3 domain and tetratricopeptide repeats 2)
- IER5L (immediate early response 5 like)
- SNTB1 (syntrophin beta 1)
- AFDN (afadin, adherens junction formation factor)
- CHRDL1 (chordin like 1)
- PLEKHB1 (pleckstrin homology domain containing B1)
- CRLF1 (cytokine receptor like factor 1)
- NPY5R (neuropeptide Y receptor Y5)
- TLR1 (toll like receptor 1)
- MSR1 (macrophage scavenger receptor 1)
- BEND7 (BEN domain containing 7)
- KRT27 (keratin 27)
- VTCN1 (V-set domain containing T cell activation inhibitor 1)
- TNFSF10 (TNF superfamily member 10)
- DSCR8 (Down syndrome critical region 8)
- CHST15 (carbohydrate sulfotransferase 15)
- ERICH5 (glutamate rich 5)
- BHLHE41 (basic helix-loop-helix family member e41)
- MYH16 (myosin heavy chain 16)
- COL14A1 (collagen type XIV alpha 1 chain)
- GAB2 (GRB2 associated binding protein 2)

Low expression (949):
TRPM5, ZSWIM1, MYOD1, LOC100506571, COX6B2, LOC51145, LRIT1, TP53AIP1, BHLHE23, CACTIN, TEKT5, GSTM5, RGS11, SUN3, LILRB2, WNT8B, PRDM8, RAB3A, SMCO1, CPNE7, STUM, KLF15, NOL6, SLX4, CCL11,
C10orf62, CDH8, IGLV4-3, NEU4, SLC39A3, BMP8A, SCGB3A1, LOC100652768, LOC284661, SIT1, KCNH3, SMTNL1, CABP4, IGHE, SCTR, CACNA1G, TRAJ41, ZMYND10, HTR1A, ELAVL3, ADIRF, TOMM7, KCNJ5, CRH, CHRNB2,
CCL17, CNTFR, DAPL1, KLK4, TRAV5, NOTUM, SYP, THY1, SFRP5, ATP2B3, TFAP4, GLI4, BORCS6, CBX8, DLL4, CPNE9, NR1I2, ADGRA1, PSAPL1, HS3ST4, MPO, CRYGD, ALOX15B, LLGL1, FOXN4,
ZNF324B, ATP5F1D, CSF3R, TNFRSF4, INKA2, MIR497HG, CDR1, LOC100128239, PYY, POLR2J4, SOX10, PRX, C8A, SCN2B, GPX5, SLC28A1, RPTN, CACNA2D4, DLEC1, APCDD1L, NCAN, SLC39A5, UPK3B, FFAR4, C20orf141,
PERM1, MRO, TMEM207, WNT11, FGF11, LOC401176, CD53, ADORA3, CYMP, BRAT1, KMT5C, NLRP12, SLC5A2, SRARP, IGHD, G6PC1, TTI2, PGLYRP1, EPB42, MEG3, DPF1, C11orf87, CRYBB3, RGN, CYP2A13,
GNRH2, ZNF479, AKAP6, CMKLR1, DOK2, CNTROB, SOX21, P2RX1, DNAJC28, CYB5R5, ANGPTL8, AKAP3, EDDM3B, IGHM, MSH4, FASTKD4, CD209, LOC100506371, CARMIL3, MNMIP1, CDH9, MRM2, ACRV1, RBM12B-AS1, ICAM5,
LOC100506374, IGF2-AS, TAT, CES1P1, ATOH1, HPCA, POLD2, LOC339807, LINC00112, TIGD6, SMYD1, CRX, FAM220A, PDCD1, CATSPERZ, KRT83, LMOD3, CFAP276, C9orf163, CHRM1, SLC25A47, PLA2G12B, DTX1, ALDH3A1, CAMK2B,
LTA, AMER3, LPAR3, ANKRD24, ZNF852, CRTC1, HMHB1, LOC401442, PTGER1, LOC143188, H1-7, H1-8, PCDH12, ADCY8, DSG3, GDF2, PITX3, CEACAM4, LOC100506813, FRMPD4, TBXA2R, EFS, TUBA3C, CST9L, LMOD1,
LOC401320, KCNK7, SOX15, HSPB7, PGC, PROCA1, SEZ6L, TFR2, AA06, LOC100506175, C19orf53, DDX56, ZNF688, FOXB1, NDUFS7, TPO, KCNIP2, SLC25A35, CFAP410, KCNG2, IGLV7-43, SMG7-AS1, CTAG2, BAAT, CIBAR1-DT,
SHBG, BEST1, HAO2, MRPL32, GIMAP1, GPT, WDR62, NKD1, SPATA31F2P, OR7A17, SLC2A4, RASL10B, IL27, SERPINA2, FOXR2, APC2, SLC9A5, PINX1, FBXL18, NTRK3, USHBP1, PTPN5, CD248, PRMT7, CEACAM21,
LINC00458, NTM, KLK2, LOC100128554, DLK2, NRXN1, ANGPT4, FIBIN, ZCWPW1, FABP7, EXOC3L2, EIF3B, FLJ20712, RDH16, SLC6A11, SLCO1A2, P2RX6, MS4A7, CIAO3, SPAG8, AGAP2, MRM1, ZNF687, PPP1R16B, CA9,
ZNF775, SLITRK2, PIK3CD-AS1, IGLV9-49, GPR12, PRDM16, C19orf25, NHLH2, MALSU1, LOC100506403, H4C1, IFNB1, CLEC2L, EPHA7, DCAF15, MIAT, DNAH17, SLC7A14, FAM178B, SIGLEC7, MYF5, CD300C, LOC284395, AFAP1-AS1, CNNM2,
MAGEB4, RHOH, HHLA1, FIBCD1, DNAJB5, SPATA8, KCNC2, POU3F1, BRME1, RTEL1, LOC100506071, RNASE3, MYLK3, LINC00515, PRKAR1B, GRM5, GAST, PCSK4, RAET1E, NOX1, PCDHGB6, TUBB1, ZNF598, B3GALT1, RAX,
LINC00028, ZNF831, IGHV3-23, CDX1, SETD6, ESR2, TRDN, ELP4, GFI1, PRPSAP2, LST1, AMER2, INTS13, ATP12A, SLC13A4, FLJ40288, AHSP, GIPC3, MPLKIP, SRRM5, CRHR1, NUDCD3, PROX1, PURB, BTNL3,
UBAC2-AS1, CHIA, C1orf94, ADH6, GUCY2D, ZSCAN22, MYT1, DBIL5P, TBX6, MUC2, BSND, BTBD17, COL10A1, NOS2, GRIN3A, LTK, GRIK5, DBNL, SLC12A3, GTF2A1, DNAJC5G, PLAC4, TGM1, SGCD, LOC440028,
RPL13AP17, ASPDH, NUTM1, TRAF7, EVI5L, NEXMIF, TNRC18, NT5C3A, INTS15, ACOD1, BORCS5, KRTAP3-2, LOC100134368, P2RY14, TEX38, GRIK4, ZNF300P1, MS4A14, LILRA5, SLC22A8, GRM1, IL18RAP, OR2S2, GSX2, DERL3,
GSG1L, CDH23, NDOR1, DIPK2A, SH2D3C, MUCL3, CXXC1, SPATA16, PSORS1C2, ITIH1, PDC, RBFOX1, CPLX3, PWRN1, SMAD5-AS1, ADM2, MPL, TTTY14, KLHL7, NPR1, PGR, ENPP7, RET, LOC100506679, KLK14,
CIB3, OTX2, PNPLA2, RPP25L, RPUSD1, CBARP, NANOS3, LSM14B, LILRA4, TRA2A, ATP13A4, SRRM4, ESRRB, OSBP2, AVPR2, YAE1, POLR1E, CTIF, CNIH2, LHX3, C1QTNF12, GATA1, ASMTL-AS1, C14orf180, DSCAM,
MAPK8IP2, SMG7, KCNN3, CCDC163, ACAD10, TNK2, CIMAP1A, TBX5, R3HDM4, GTSF1, SPATA31D1, CD5L, ZSWIM5, PRKACG, MUSK, NEUROD4, CELA1, STAC3, DNAAF8, LSS, KCND3, C3P1, LOC283731, PAXBP1-AS1, ANKFN1,
ZSCAN5A, HINT2, KLRD1, PLAAT5, FBXO24, DIRC3, FCMR, IGFLR1, HUS1, IVL, MRAP, CLCA2, METTL13, CCR5, C7orf25, TNXB, ZNF80, AIF1, KICS2, PKNOX2, CPA1, PPP1R1B, TMPRSS6, FMO1, RADIL,
NFASC, LRRC3, NEUROD2, CCDC116, AVL9, LINC00589, TRAC, KRTAP4-8, CCL21, KLK15, SPATC1, CA10, LOC100505985, PLA2G5, BCS1L, ATP2A3, C1orf50, MMP3, SLC5A5, EIF2AK1, BHLHE22, GPR17, ZNF208, CTSG, PLEKHG4B,
MSMB, LOC100506557, CYBB, GPR6, CTNND2, NUDT1, ALOX12, ADAM5, KRTAP1-1, PRR22, FEV, MUC5AC, INTS1, HNF4A, CYP2A6, PLA2G3, NUP210L, C9orf50, FNDC5, CCR7, ITGA2B, C21orf58, NPAS1, APOL5, PIGP,
ADRB3, WIZ, GPRC5D, TRPC4, ZNF865, KATNAL2, REG3A, TBC1D21, ESAM, PGBD4, ELOVL3, HR, ASIC5, SMPD3, ZSWIM3, NRAP, SYNJ1, POMK, YJU2B, IL40, ALPI, TNMD, MYH11, MYBPC3, TMEM132E,
SLC30A2, ATP2A1, TMEM72-AS1, ASPRV1, AQP6, F10, ENTREP3, H2BC14, LRFN2, MEDAG, GJC2, LINC00593, GNAO1, ECSCR, C16orf78, TRAV16, BZW2, NOS1, DPEP3, SHISA6, P2RX2, RGR, KCNA6, NPB, LSP1,
COL20A1, DCD, ACKR5, PTGDR2, FGF4, PRR35, MAPT, CEBPE, PLD4, CHAD, WDCP, MAGI1-IT1, HK3, AIFM3, UPK1A, NEUROD6, LOC100505978, CXCL17, TXNDC2, ZNF683, CSPG4, RPA3, VIPR1, CYTH4, SRBD1,
GSK3A, NEURL2, CACNA1E, SNTG2, TRBV24-1, CD27, IGLV4-60, KRTAP5-9, HAX1, MOS, IL2RG, SFTPC, SLC25A51, PAK5, METTL22, LINC00421, CTDNEP1, LOC728024, LIM2, NUP188, GRIN1, OR10J1, NEU2, GDF3, KCNN2,
CD180, IHO1, PNLIPRP2, TCL1A, TMED8, COXFA4L2, LY6G6D, PTGER3, NFX1, LINC00445, DOHH, SCNN1D, METTL27, KPTN, PSMG3, HSPA6, ADCY2, ZNF646, FAM170A, C2, SCAMP4, SPDEF, ZNF407, LINC00301, RPH3A,
ZNF527, NODAL, LYRM7, CCDC197, RIPOR3, GSG1, CYCS, TRMT1, KLHL11, APTX, ADH4, NCDN, C9orf43, REG3G, ELAVL2, ANGPTL6, STOML2, C12orf42, B4GALNT3, C10orf90, NTRK1, LMX1B, GFRA4, TDRD10, KRT84,
TMC2, ARMC3, NAPSA, MUC3A, LAMB4, LOC100126784, PI4KB, TAS2R3, TRIML1, IL20, DDX28, SOST, CLEC10A, LILRB3, FGF8, OR3A3, LSM7, HSPB3, RNF126, ZGLP1, IRAG2, GRIN2B, NLRP4, KCNS2, RELCH,
TLE6, ALOXE3, CYP2E1, MROH2B, PAX4, LINC00475, AIPL1, FGF6, SAG, GH1, NPPB, ZNRD2, KANK3, PPP1R3F, TREM2, CDHR5, NTSR2, B3GNT8, IL23R, CYSLTR2, LINC00299, MAP1LC3C, GFER, ADARB2, QRICH2,
YJU2, MYH8, DGKB, PKP1, CTLA4, TRIM3, ELN, NUBP2, FOXN1, LINC00323, SLAMF9, ZNF408, POLR1G, SBSN, RORC, SLC6A17, AGRP, TRIM50, CLNK, MAGEC1, MYCT1, LOC284023, SIGLEC8, HCFC1, FAM124B,
ASB10, NCF4, CD86, MAPT-AS1, TRMT1L, TRIM35, DNMT3L, SYN3, CD8B, PNMA3, POLR1F, PTGDR, TPTE, FLAD1, ZNF214, AIMP2, LINC00474, LOC100505942, SPEM1, OMP, GABRQ, CES4A, HOXB1, USE1, LOC100128164,
AMZ1, UBE2D4, SH2D1A, ACAP1, RP9, DLGAP3, ADAM20, IL17C, ABI3, NPC1L1, FAM78A, MAP3K10, DEFA4, SSTR5, KRTAP9-9, EXOSC3, MRPS14, LRRC7, CALML5, ZDHHC8BP, TBX21, C2orf81, NSD3, PDX1, SPPL2B,
UTP4, LINC00482, PEG3, CXCR3, TMEM190, DENND1C, LOC340357, BAALC-AS2, PCDHB15, DSG1, APOBEC1, ABCB11, SEPTIN7, MBD1, OLIG2, TRMT61A, CFAP45, CR1, NUP42, C5AR2, SIRT6, GARIN3, CEND1, RNF39, AXIN2,
FBN3, FNDC7, ZFR2, GLE1, ABCC8, PPEF1, CCDC141, DPPA5, CNTN1, UQCR11, GPIHBP1, CHRNA2, GPR146, CNR2, TECTB, IGHV1-69, LOC340107, MORN1, LOC100130100, CBLL2, CELA2A, LOC285768, NXNL1, CAMK2N2, FLJ30679,
LMX1A, ZNF526, LOC100506999, CFAP47, VIPR2, FOXH1, MYH2, MMP17, BTNL8, PEX5L-AS2, NDN, DNAH11, SLC5A11, TEK, ADAD2, OTX2-AS1, TOP3A, TSACC, BCAR4, REG4, XCR1, SLC10A1, AQP2, XPNPEP2, TCEANC2,
IKZF1, SLURP1, NPY6RP, GK, ZBTB32, LOC648987, LINC02875, KCNK10, PDYN, KRT79, ERN1, GFI1B, PRF1, GIMAP4, MGC12916, ARHGEF15, TAL1, JRK, TOMM22, ZC3H11D, LOC441025, CDC34, C18ORF21, ZBTB3, FAM124A,
PPP1R3A, DENND6B, LENEP, BFSP2, DEFB129, SIRPD, HPX, ANKRD34A, ATP4A, RNF122, EXOC3-AS1, LINC01549, LOC100506882, NT5C, YKT6, TMEM174, SMIM43, AGFG2, LINC00347, CATSPERG, ZMAT5, HPSE2, DAGLB, SPRR2G

Gene set: JHUEM3
A immortal human uterus-derived cell line cell that has the characteristics: Human uterus endometrioid adenocarcinoma cell line. (Cell Line Ontology, CLO_0050875)
